GOBP_FOLIC_ACID_CONTAINING_COMPOUND_BIOSYNTHETIC_PROCESS
Mus musculus, MSigDB 2026.2.Mm, GO biological process

folic acid-containing compound biosynthetic process

Exact source: GO:0009396

Members (20):
Mthfr Mthfd1l Gch1 Sardh Mthfd1 Shmt1 Atic Mthfsl Mthfd2 Ftcd Slc46a1 Dhfr Mthfd2l Tyms Mthfs Aldh1l1 Dmgdh Folr1 Shmt2 Fpgs
